Acyl CoA DH 1
Homo sapiens, Enrichr library Pfam InterPro Domains

Set type: genes whose proteins contain a domain or belong to a family
Resource: ftp://ftp.ebi.ac.uk/pub/databases/interpro/

Genes (13):
ACAD8, ACAD11, ACOX3, ACADS, ACAD9, ACADVL, ACOXL, GCDH, IVD, ACADSB, ACADM, IPR006090, ACAD10
